glomerular mesangium of glomerular tuft
Mus musculus, Alliance of Genome Resources curated wild-type expression

Identifier: EMAPA:28248
Parent terms: part of glomerular tuft; part of glomerular mesangium
Aspect: anatomical structure

Genes expressed here (14):
- Ren1 (renin 1 structural): (TS26, RNA in situ) PMID:16498405
- Sdk2 (sidekick cell adhesion molecule 2): (TS28, immunohistochemistry) PMID:15213259
- Sfrp2 (secreted frizzled-related protein 2): (TS26, RNA in situ) PMID:16498405
- Lmo7 (LIM domain only 7): (TS26, RNA in situ) PMID:16498405
- Igfbp5 (insulin-like growth factor binding protein 5): (TS26, RNA in situ) PMID:16498405
- Dkk2 (dickkopf WNT signaling pathway inhibitor 2): (TS26, RNA in situ)
- Lamc3 (laminin gamma 3): (TS28, immunohistochemistry) PMID:22222602
- Sdk1 (sidekick cell adhesion molecule 1): (TS28, immunohistochemistry) PMID:15213259
- Akr1b7 (aldo-keto reductase family 1, member B7): (TS26, RNA in situ) PMID:16498405
- Des (desmin): (TS28, immunohistochemistry) PMID:23559562; (TS28, immunohistochemistry) PMID:18618131; 1 more
- Cspg4 (chondroitin sulfate proteoglycan 4): (TS28, immunohistochemistry) PMID:23559562
- Actc1 (actin, alpha, cardiac muscle 1): (TS28, RNA in situ); (TS26, RNA in situ)
- Slc12a2 (solute carrier family 12, member 2): (TS26, RNA in situ)
- Pdgfrb (platelet derived growth factor receptor, beta polypeptide): (TS28, immunohistochemistry) PMID:23559562
